Cell type: Fibroblast, Bile duct, Cholangiocarcinoma
Species: Homo sapiens
Database: CellMarker 2.0
Cell Ontology: CL:0000057
Papers: PNOC Expressed by B Cells in Cholangiocarcinoma Was Survival Related and LAIR2 Could Be a T Cell Exhaustion Biomarker in Tumor Microenvironment: Characterization of Immune Microenvironment Combining Single-Cell and Bulk Sequencing Technology. Frontiers in immunology 2021 (PMID 33841428)
Tissue: Bile duct
Condition: Cholangiocarcinoma

Marker genes (6):
- CD14 (CD14 molecule): experiment (PMID 33841428)
- ACTA2 (actin alpha 2, smooth muscle): experiment (PMID 33841428)
- KRT19 (keratin 19): experiment (PMID 33841428)
- CD3D (CD3 delta subunit of T-cell receptor complex): experiment (PMID 33841428)
- APOC3 (apolipoprotein C3): experiment (PMID 33841428)
- CD7 (CD7 molecule): experiment (PMID 33841428)
